Organism: Homo sapiens
Source: Harmonizome dataset Roadmap Epigenomics Histone Modification Site Profiles
Set type: histone modification site profile
Association: gene-histone modification site profile associations by modification of histone near gene in cell or tissue
Measurement: histone DNA-binding by ChIP-seq

Genes (421):
FERD3L, PALM3, LRRC3B, NRG3, DOC2B, IRS4, TRPM8, MTARC1, SLC1A3, MYO3A, PDGFRB, PVR, NKAPL, MIR4752, SPECC1, SATB2, OR10V1, CPLANE1, C6orf141, IL1R2, PPP1R9A, MTARC2, SCN9A, MIR4277, TLX1NB,
SEC14L2, PCDHGC4, TPTEP1, GRM3, ZSWIM2, PLK5, ZNF847P, STUM, OR52B2, RALGPS2, PKP2, CHRM4, SLC26A8, DNAJC5G, PLXDC2, PCDH9, SCN11A, P3H2, KCNA4, GDF10, OR10T2, MYOZ2, LOC392232, PLOD2, CTNND2,
NKAIN2, CDKN2A-AS1, TRIM58, COBL, PBX1, ZNF502, MDGA2, DPY19L2P3, WNT9B, TRH, ETV4, CHDH, TMEM253, VEGFA, FREM1, ZBTB8B, KLF5, LRIG3, GSTA7P, GP5, MERTK, DKK2, SERPINB6, ADCY6, STEAP2,
ACMSD, UNC5C, PDE3A, RPS6KA2, MIR4783, TNFAIP6, TGM5, CHST9, ZNF214, C1QTNF4, CACNB4, ADH1A, SLC9A3, CADPS2, EHD2, ALOXE3, IGDCC3, CACNG4, GPRC5A, ZCCHC12, AADAT, BEAN1, OR56A3, RHBDF1, LINC00184,
SULF2, L3MBTL4, CDHR1, CMTM2, FGFBP1, SYTL2, NCAM2, SMO, FBLN2, PHGDH, FUT9, BARX2, PARM1, DENND5B, CD70, ZNF462, CLDN24, YIPF7, TOX3, FBN2, MIR4634, SOX13, HCN1, ST6GALNAC1, TCL1A,
PDGFD, GLT1D1, ZNF229, TMEFF1, EFR3B, NOVA1, PLD5, HAPLN4, AXL, ADAP2, TEAD2, MIR3150B, LINC00485, IFNA7, PCSK1, FAM171A2, UNC80, GPR31, TMIE, BTC, POU2AF2, CFAP74, C3orf70, EGF, CST6,
OR4N3P, LINC03042, SOWAHC, ABCC11, GABRA2, LRRC10B, GMCL2, TLL2, OTOGL, PYDC1, GNG4, MC3R, FAM169A, INHBA, OR52D1, AIF1L, GLRA3, MIR184, GDAP1L1, FRG2C, P3H3, SNORD123, DPYSL3, ME1, DIXDC1,
FN1, KLRK1, DCHS2, SYT12, OPCML, CELF4, C1QL1, HSPB2, FBLIM1, CABP1, SEMA3F, PPP1R26, BPIFA1, GHR, SOX9, OR1D2, MAP10, LTBR, TNFRSF11B, HEPN1, UBE2E2, UNC5A, CMA1, CPAMD8, ART1,
ELOVL7, EDA, EFNB3, RARB, RASEF, ZNF662, SLC7A2, PLCD4, OR3A1, TF, PLPP4, NEUROG2, RBMS1, GRIN2D, FLJ41941, LGMN, EEF1DP3, MIR193B, TUBB4A, EPN3, OPTC, PDZRN4, SPTBN4, VWDE, BPI,
IL6, VLDLR, CHRNA2, MIR548W, WASF3, LRGUK, SP7, ZBBX, CD300A, PODXL, OXR1, PRKD1, PAK6-AS1, BARHL2, OSMR, RASL12, TTYH1, TAS2R7, EDARADD, KIAA1614, NEXN, ABO, GFRA2, NTF4, SLC25A21,
GAPT, EPHB2, ANKRD50, CCL3, TBC1D16, EXPH5, MIR3150A, HMCN1, HAP1, SYN1, GNAT2, TRIM63, SH3BGRL2, NPTXR, PRNT, NLGN1, FBXL21P, OTP, GOLIM4, NEGR1, HS6ST3, ADAMTS3, CACNG2, DYNC1I1, ELAVL2,
SH3PXD2A, TFPI2, BAZ2B, NPPB, TMEM221, CNTN5, RAI14, SMPDL3A, MGAT3, CTNNA3, KRT3, PACSIN3, CLVS1, MLC1, SLC47A1, RAB32, MIR320B1, CHRNB2, ZBTB8A, GAL, NALF1, BST1, KRTAP17-1, GRIN3B, PRDM7,
NKX6-1, VNN3P, RIMS1, COL4A6, A2M, NLRP14, AHNAK2, NDP, LRIT2, KLHL13, NOS1, SVEP1, ZNF629, MSC, PCDHB6, TBXA2R, CPNE2, SFRP5, LRRTM1, ATP1A2, CGREF1, OSBPL1A, PTPN21, ACHE, TLCD4-RWDD3,
RNF180, CIMIP1, LMOD3, IL17RB, UGGT2, CD1B, MIR3193, SNX12, PTH2R, FABP1, TRIM6-TRIM34, MOCS1, PPP1R42, OR10P1, NETO2, ARHGAP44, MYOM1, CCDC63, ITGB8, MAPK8IP2, MIR4488, DAAM2, AMER3, CRYGD, CLDN11,
OR10A7, USP43, GFRA3, KIRREL2, EPDR1, KCNQ5, CCDC60, DNAJC22, CCDC40, CHRDL1, ZNRF2P1, FGFR4, WFDC1, ZFPM2, SHH, KCNB2, CYP2G1P, MSTN, WNK3, KCNJ5, ADAMTS1, CDH1, AP1M2, FAM131C, ENTPD3,
IFNA16, TUBB3, SMIM10, TMEM235, MIR190B, ARL5C, SEPTIN10, P2RY1, MFAP2, CRYGA, ZMYND15, RND3, HSPB2-C11orf52, DCHS1, AEBP1, HEYL, EVC, OR6C1, ARHGAP20, NUDT16L2P, PRKCG, EPB41L2, MMP16, DAPK1, FAM186A,
PPP1R14A, RNASE11, PDE9A, CLMB, GNAI1, KCNF1, IL1A, OCRL, SHISA3, LCA5, ALPL, JPH1, PTPRD, LRFN5, ESX1, STX1B, ADGRD1, RDH13, C11orf87, LRRC25, LRRK1

Set: H3K27me3_Treg Primary Cells
